Organism: Schizosaccharomyces pombe
Source: Gene Ontology annotations
Aspect: biological process
Evidence codes: IMP mutant phenotype

Genes annotated directly (2):
- pho1 (extracellular acid phosphatase Pho1): involved in, IMP PMID:3005272
- pho7 (transcription factor Pho1): involved in, IMP PMID:28811350

GO term: cellular response to phosphate starvation
Any process that results in a change in state or activity of a cell (in terms of movement, secretion, enzyme production, gene expression, etc.) as a result of deprivation of phosphate.
Identifier: GO:0016036
Parent terms: is a cellular response to starvation
